Transcription factor: GSX1 (GS homeobox 1)
Species: Homo sapiens
Database: ChEA3 tissue library, innate immunity
Content: genes co-expressed with the factor in samples of this tissue

Co-expressed genes (300):
HMGN1P9, OR4Q3, CT47A12, KNOP1P5, EPYC, OR7G15P, AF003529.2, RP11-536C10.3, OR4A7P, RP11-298E10.1, SNHG28, DEFB119, REXO1L4P, RP11-432M8.3, VN1R28P, XXBAC-BPG16N22.5, PCMTD1P1, KRTAP10-5, RP11-622O11.5, TET1P1, OR6Y1, VN1R32P, OR8A2P, UGT2B25P, OR5BD1P,
VN1R12P, CTC-830E23.1, MAGEA9, USP24P1, PRR23A, PRR21, RP1-32I10.11, OR2M5, CCDC70, AC005741.2, RP11-440L16.1, FTLP18, OR7E33P, OR52E7P, RP11-68D16.2, CTB-60B18.17, RP11-131K17.1, ANKRD36B, OR2T12, IGKV2-23, MTND5P40, CTD-2509G16.1, TRIM64C, IGHVII-26-2, ANKRD13B,
RP11-778D9.9, STAC2, CYLC1, RP11-1360M22.10, BSNDP1, RP11-287F9.1, AC073465.2, MLXIPL, KRTAP10-9, RP11-255B23.1, NMNAT1P4, OR8J1, RP5-998G20.1, RP4-667H12.4, GLYCAM1, SSC5D, BTG3P1, RBM22P1, KRTAP26-1, ADAMTSL3, RP3-378P9.2, RBPMS2, RFKP2, OR4K13, RP6-127F18.2,
MYH14, RP1-317E23.6, NUDT4, C10orf62, RP11-28O3.1, MORC4, RP11-536C10.21, RP11-123K3.4, OPALIN, PADI3, KRT77, CLCA3P, RP11-554D14.1, RP11-790J24.2, DEFB136, OR8I2, RP11-265D19.7, SCML2P1, NME7, VSTM2L, REG1A, FOXO6, MIPOL1, FOXA2, HMGB3P16,
RP11-408E5.4, CFAP53P1, PRAMEF31P, UGT2B24P, TMPRSS11CP, GAB4, RP11-399D15.1, IGSF10, FAM204CP, UBE2V1, OR8B8, ANKRD36, NKX2-2, AC139712.2, ATXN2, RP11-329N22.2, OR4K14, STXBP1, SLC22A20P, KIAA1328, KRTAP9-7, MTND6P4, IGLVI-38, RP11-747H12.4, OR2J1,
RP11-84A14.6, RNF6P1, MINDY2, PIK3C3, CRABP2, ATP5MK, DCAF13P2, RP11-98L5.4, OR4C6, HMGN1P34, PCNPP4, P2RX6P, TUBB4BP4, SVOPL, RPAP2, ZNF605, RP11-160H12.3, TNRC6B, SPDYE16, ATP2B3, RP11-444C12.1, CYP2A7, PDZPH1P, CLCA4, FOXN1,
CCDC30, RFLNB, LONRF2, IZUMO3, MTCO3P45, GOLGA6L3P, RP11-322A17.3, UPF3AP1, RP11-582E3.5, GATAD2B, PCDH1, NEDD4, ZNF585B, DHRS7C, BUD31P1, RP11-963H1.1, DYNLRB1, NTF6A, PRAMEF4, RAB40B, RETNLB, ZNF677, OR4A45P, PCDHA4, ATP10B,
RP4-657E11.10, OTUD7B, TMEM270, SYP, PHF21A, KCNH4, AC007568.1, COL11A2, LTV1P1, PRAF2, OR8B10P, SHC4, C1QL4, HMGB3P2, VLDLR, OR11H5P, DUXAP3, PGBD4P2, RP11-689E3.2, NOPCHAP1, COL2A1, CEACAMP6, ZNF445, C12orf76, GABRA4,
EPB41L4A, AAK1, DPY19L3, CCAR1, TRPC7, TERF2IP, FLRT2, SCGB2A1, LRRC28, RERE, TIAL1, ASTN2, ZC3H14, CTB-16J4.1, FTO, HERC2P9, OR52E4, ZNF8, SELENON, NUMBL, HTR4, INTU, MT-ND6, RPRML, JUND,
RPS3AP2, MRTFB, TDRD5, PTCH1, LHX9, CFAP54, ZNF804A, HOXC9, TIPE3, OR7E90P, NATP, DMTN, ZSCAN30, DNAJC19P8, RP11-622J9.1, BPNT2, MSI1, BTF3L4P4, RFX7, AC019185.2, OR52A4P, CSMD1, SECISBP2L, PRKCA, AQP7,
GRP, KPNA5, DUXAP9, CTA-246H3.11, KAT6B, OR8A3P, RPL31P54, STX1B, TRIM66, OR4G2P, RP11-162O12.1, OR2M3, OR8U1, MBD5, AC092638.1, RP11-816B4.1, RP11-530I17.2, ITGA6, RP11-348M3.2, FAM228B, VN1R7P, CKMT1B, KCTD13, PPIG, RBMS3,
MTND2P28, PM20D2, ZNF329, ASS1, AK9, LUC7L3, HMGN1P33, AGO3, TMEM45A, ANKRD34A, SPATA31B1P, GPR137C, TTLL3, ODF2L, DNAH14, UBXN7, TFDP2, CDKL5, GJC1, DNMT3A, RNFT2, BAZ2B, LRRC37BP1, CTB-23I7.1, FAM133A
